Organism: Caenorhabditis elegans
Source: Alliance of Genome Resources disease annotations
Evidence codes: IEA electronic annotation

Associated genes (5):
- F15E6.6 (Xanthine dehydrogenase): implicated via orthology, IEA based on XDH (Hsa)
- hprt-1 (Hypoxanthine phosphoribosyltransferase): implicated via orthology, IEA based on HPRT1 (Hsa), Hprt1 (Mmu)
- xdh-1 (xanthine dehydrogenase): implicated via orthology, IEA based on XDH (Hsa)
- aprt-1 (Adenine phosphoribosyltransferase): implicated via orthology, IEA based on Aprt (Dme)
- gad-3 (putative aldehyde oxidase gad-3): implicated via orthology, IEA based on XDH (Hsa)

Disease: Lesch-Nyhan syndrome
A purine-pyrimidine metabolic disorder characterized by mental retardation, spastic cerebral palsy, choreoathetosis, uric acid urinary stones, and self-destructive biting of fingers and lips that has material basis in mutation in the HPRT1 gene on chromosome Xq26.
Identifier: DOID:1919
Synonyms: choreoathetosis self mutilation hyperuricemia syndrome; choreoathetosis self mutilation syndrome; choreoathetosis self-mutilation syndromes; complete HGPRT deficiency disease; complete HPRT deficiencies; complete HPRT deficiency
Parent terms: is a X-linked recessive disease; is a syndrome; is a purine-pyrimidine metabolic disorder; is a Metabolic Brain Diseases, Inborn; is a X-Linked Intellectual Developmental Disorders
